CATECHOL
Homo sapiens, DGIdb

Targets (22):
- ALDH1A1 (aldehyde dehydrogenase 1 family member A1): DTC
- ESR1 (estrogen receptor 1): DTC
- L3MBTL1 (L3MBTL histone methyl-lysine binding protein 1): DTC
- POLB (DNA polymerase beta): DTC
- MPHOSPH8 (M-phase phosphoprotein 8): DTC
- ALOX15 (arachidonate 15-lipoxygenase): DTC
- KDM4E (lysine demethylase 4E): DTC
- HPGD (15-hydroxyprostaglandin dehydrogenase): DTC
- HIF1A (hypoxia inducible factor 1 subunit alpha): DTC
- KDM4A (lysine demethylase 4A): DTC
- POLK (DNA polymerase kappa): DTC
- RORC (RAR related orphan receptor C): DTC
- MTOR (mechanistic target of rapamycin kinase): DTC
- APEX1 (apurinic/apyrimidinic endodeoxyribonuclease 1): DTC
- POLI (DNA polymerase iota): DTC
- HSD17B10 (hydroxysteroid 17-beta dehydrogenase 10): DTC
- CA1 (carbonic anhydrase 1): DTC
- NR3C1 (nuclear receptor subfamily 3 group C member 1): DTC
- NFE2L2 (NFE2 like bZIP transcription factor 2): DTC
- RECQL (RecQ like helicase): DTC
- FEN1 (flap structure-specific endonuclease 1): DTC
- EHMT2 (euchromatic histone lysine methyltransferase 2): DTC
